Organism: Gallus gallus
Source: Gene Ontology annotations
Aspect: biological process
Evidence codes: IEA electronic annotation

Genes annotated directly (2):
- RAB40B (RAB40B, member RAS oncogene family): involved in, IEA
- LIMA1 (LIM domain and actin binding 1): involved in, IEA

Further genes annotated to more specific terms (24):
ABI3, ARPC2, CARMIL1, CDC42, CORO1B, CYFIP1, DMTN, ENPP2, EPHA2, FER, KANK1, MSTN, NCKAP1, PIK3R1, PLCE1, RAC1, RAC2, RLTPR, RREB1, SLIT2, SRC, TWF2, VIL1, WASF2

GO term: regulation of lamellipodium organization
Any process that modulates the frequency, rate or extent of lamellipodium organization.
Identifier: GO:1902743
Parent terms: is a regulation of plasma membrane bounded cell projection organization
Regulates: regulates lamellipodium organization
Child terms with annotated genes: regulation of lamellipodium assembly (17); negative regulation of lamellipodium organization (3); positive regulation of lamellipodium organization (17); regulation of lamellipodium morphogenesis (6)
